CEP170P1 (Homo sapiens): relations recorded in curated interaction databases

CEP170P1 interacts with ABI3 (IntAct/BioGRID) [PMID 16189514]; AIMP2 (IntAct/BioGRID) [PMID 16189514, 25416956, 26496610]; AKAP9 (IntAct/BioGRID) [PMID 26496610, 33961781]; ARHGDIG (IntAct/BioGRID) [PMID 25416956]; ASB7 (BioGRID) [PMID 33961781]; ASPM (IntAct) [PMID 28436967]; AURKB (BioGRID) [PMID 31586073]; B2M (IntAct) [PMID 28169297]; BAG2 (IntAct/BioGRID) [PMID 26496610]; BAG6 (IntAct/BioGRID) [PMID 26496610]; BEGAIN (IntAct/BioGRID) [PMID 20360068, 26496610, 33961781]; C19orf25 (IntAct/BioGRID) [PMID 16189514]; C1orf198 (IntAct/BioGRID) [PMID 26496610]; C1orf216 (IntAct/BioGRID) [PMID 16189514]; C1orf52 (IntAct/BioGRID) [PMID 26496610]; CCAR2 (IntAct/BioGRID) [PMID 20360068, 25416956, 26496610, 33961781]; CCDC120 (IntAct/BioGRID) [PMID 10688190, 16189514, 19447967, 21516116, 25416956, 29892012]; CCDC146 (IntAct/BioGRID) [PMID 25416956]; CCDC6 (BioGRID) [PMID 33961781]; CD99L2 (IntAct/BioGRID) [PMID 26496610]; CELF1 (IntAct/BioGRID) [PMID 26496610]; CENPO (IntAct/BioGRID) [PMID 10688190, 16189514, 19447967, 25416956]; CEP170 (IntAct/BioGRID) [PMID 20360068, 26186194, 26496610, 28514442, 33961781, 35709258]; CEP170B (BioGRID) [PMID 33961781]; CEP250 (BioGRID) [PMID 33961781].
CEP170P1 interacts with CEP83 (IntAct/BioGRID) [PMID 26496610]; CLHC1 (IntAct/BioGRID) [PMID 25416956]; COL4A5 (IntAct/BioGRID) [PMID 26496610]; COPS2 (IntAct/BioGRID) [PMID 26496610]; CORO1B (BioGRID) [PMID 33961781]; CPSF1 (IntAct/BioGRID) [PMID 26496610]; CPSF2 (IntAct/BioGRID) [PMID 26496610]; CRIPT (IntAct/BioGRID) [PMID 26496610]; CSTF2 (IntAct/BioGRID) [PMID 26496610]; CSTF2T (IntAct/BioGRID) [PMID 26496610]; CSTF3 (IntAct/BioGRID) [PMID 26496610]; DAPK3 (BioGRID) [PMID 33961781]; DHTKD1 (IntAct/BioGRID) [PMID 26496610]; DSTYK (BioGRID) [PMID 33961781]; EIF3L (IntAct/BioGRID) [PMID 26496610]; ERI1 (IntAct/BioGRID) [PMID 26496610]; FBXO31 (IntAct/BioGRID) [PMID 26496610]; FIP1L1 (IntAct/BioGRID) [PMID 26496610]; FNDC3A (IntAct/BioGRID) [PMID 26496610]; FRAT2 (BioGRID) [PMID 33961781]; FUBP1 (IntAct/BioGRID) [PMID 26496610]; FXR1 (IntAct/BioGRID) [PMID 26496610]; H2BC12 (IntAct) [PMID 26496610]; H2BC12L (BioGRID) [PMID 26496610]; H3-5 (BioGRID) [PMID 26496610].
CEP170P1 interacts with H3C1 (IntAct) [PMID 26496610]; H3C10 (IntAct) [PMID 26496610]; H3C11 (IntAct) [PMID 26496610]; H3C12 (IntAct) [PMID 26496610]; H3C2 (IntAct) [PMID 26496610]; H3C3 (IntAct) [PMID 26496610]; H3C4 (IntAct) [PMID 26496610]; H3C6 (IntAct) [PMID 26496610]; H3C7 (IntAct) [PMID 26496610]; H3C8 (IntAct) [PMID 26496610]; HAUS1 (IntAct/BioGRID) [PMID 25416956]; HEXA (IntAct/BioGRID) [PMID 26496610]; HSPD1 (IntAct/BioGRID) [PMID 26496610]; IARS1 (IntAct/BioGRID) [PMID 26496610]; KIFC3 (IntAct/BioGRID) [PMID 20360068, 25416956, 26496610, 33961781]; KLHL12 (IntAct/BioGRID) [PMID 26496610]; KXD1 (IntAct/BioGRID) [PMID 16189514]; LMO1 (IntAct/BioGRID) [PMID 25416956]; LMO3 (IntAct/BioGRID) [PMID 16189514]; LMO4 (IntAct/BioGRID) [PMID 25416956]; MACF1 (IntAct/BioGRID) [PMID 26496610]; MAP2K1 (IntAct/BioGRID) [PMID 26496610]; MIS18A (BioGRID) [PMID 33961781]; MUC16 (IntAct/BioGRID) [PMID 26496610]; NEUROG1 (BioGRID) [PMID 26496610].
CEP170P1 interacts with NHSL2 (BioGRID) [PMID 33961781]; NIN (BioGRID) [PMID 33961781]; NOLC1 (IntAct/BioGRID) [PMID 26496610]; OIP5 (IntAct/BioGRID) [PMID 25416956, 33961781]; P3H1 (IntAct/BioGRID) [PMID 26496610]; P4HA2 (IntAct/BioGRID) [PMID 26496610]; PATJ (IntAct/BioGRID) [PMID 26496610]; PCF11 (IntAct/BioGRID) [PMID 26496610]; PCM1 (IntAct/BioGRID) [PMID 26496610]; PCYT1A (IntAct/BioGRID) [PMID 26496610, 33961781]; PHF14 (IntAct/BioGRID) [PMID 26496610]; PKN3 (IntAct/BioGRID) [PMID 26496610]; PMS1 (IntAct/BioGRID) [PMID 26496610]; POLR2B (IntAct/BioGRID) [PMID 26496610]; PRCC (IntAct/BioGRID) [PMID 26496610]; PRKACB (IntAct/BioGRID) [PMID 26496610]; PRKACG (BioGRID) [PMID 33961781]; PRKAR2A (IntAct/BioGRID) [PMID 26496610]; RALYL (IntAct/BioGRID) [PMID 10688190, 16189514, 19447967]; RAN (IntAct/BioGRID) [PMID 26496610]; RBM15 (IntAct/BioGRID) [PMID 26496610]; RBM15B (IntAct/BioGRID) [PMID 26496610]; RBM26 (IntAct/BioGRID) [PMID 26496610]; RET (BioGRID) [PMID 26496610]; RFWD3 (BioGRID) [PMID 33961781].
CEP170P1 interacts with RPRD1B (IntAct/BioGRID) [PMID 26496610]; RUFY2 (BioGRID) [PMID 33961781]; RUNX1T1 (IntAct/BioGRID) [PMID 16189514]; SCAF1 (IntAct/BioGRID) [PMID 26496610]; SERPINB6 (IntAct) [PMID 20360068]; SHISA2 (IntAct/BioGRID) [PMID 26186194, 28514442, 33961781]; SMARCE1 (IntAct/BioGRID) [PMID 25416956]; SNAPIN (IntAct/BioGRID) [PMID 20360068, 26496610, 33961781]; SNRNP27 (BioGRID) [PMID 26496610]; SOX2 (BioGRID) [PMID 34732716]; SPAG5 (BioGRID) [PMID 33961781]; SSC5D (IntAct/BioGRID) [PMID 25416956]; STX8 (BioGRID) [PMID 33961781]; SUPT5H (IntAct/BioGRID) [PMID 26496610]; SYMPK (IntAct/BioGRID) [PMID 26496610]; SYNE1 (BioGRID) [PMID 33961781]; SYNE2 (BioGRID) [PMID 33961781]; TICAM1 (IntAct/BioGRID) [PMID 26496610]; TNKS (BioGRID) [PMID 33961781]; TRPS1 (IntAct/BioGRID) [PMID 26496610]; UBL4A (IntAct/BioGRID) [PMID 26496610]; VAMP8 (BioGRID) [PMID 33961781]; VPS53 (BioGRID) [PMID 33961781]; VTI1B (BioGRID) [PMID 33961781]; WAC (IntAct/BioGRID) [PMID 26496610].
CEP170P1 interacts with WDR33 (IntAct/BioGRID) [PMID 26496610]; WDR62 (IntAct/BioGRID) [PMID 26496610]; WDR75 (IntAct/BioGRID) [PMID 26496610]; ZNF503 (IntAct/BioGRID) [PMID 26496610]; ZNF668 (IntAct/BioGRID) [PMID 26496610].